Organism: Homo sapiens
Source: Harmonizome dataset Pathway Commons Protein-Protein Interactions
Set type: interacting protein
Association: protein-protein associations from low-throughput or high-throughput protein-protein interaction data
Measurement: association by data aggregation

Genes (1):
ZDHHC17

Set: LGALS9C
lectin, galactoside-binding, soluble, 9C. This gene was initially thought to represent a pseudogene of galectin 9; however, this transcript has good exon-intron structure and encodes a predicted protein of the same size as and highly similar to galectin 9. This gene is one of two similar loci on chromosome 17p similar to galectin 9 and now thought to be protein-encoding. This gene is the more telomeric gene. [provided by RefSeq, Jul 2008] (NCBI Entrez Gene Database, 654346)
Link: http://www.ncbi.nlm.nih.gov/gene/654346
